Relations of Homo sapiens UTRN in curated interaction databases, through Pathway Commons

UTRN interacts with ABCA1 (IntAct/DIP/HPRD) [PMID 12054535, 16192269, 25170080]; ACTA1 (HPRD) [PMID 12006649]; ACTC1 (BioGRID) [PMID 30890647]; ACTN2 (HPRD) [PMID 12006649]; ADRA1D (IntAct/BioGRID) [PMID 18468998, 21115837, 26617989, 27382054]; AFDN (BioGRID) [PMID 34079125]; AGR2 (BioGRID) [PMID 30575818]; ANK3 (BioGRID) [PMID 34079125]; APBB1 (IntAct) [PMID 24284412]; ARHGEF16 (BioGRID) [PMID 32203420]; ATG5 (BioGRID) [PMID 33024031]; ATOH1 (BioGRID) [PMID 27542412]; AURKB (IntAct/BioGRID) [PMID 32707033]; AXL (BioGRID) [PMID 35022314]; BCR (IntAct/BioGRID) [PMID 32707033]; BECN1 (IntAct) [PMID 22028648]; BMI1 (IntAct) [PMID 34316702]; C11orf52 (BioGRID) [PMID 34079125]; C1QTNF9 (IntAct/BioGRID) [PMID 23414517]; CALM1 (IntAct/BioGRID) [PMID 10767429]; CALM2 (IntAct/BioGRID) [PMID 10767429]; CALM3 (IntAct/BioGRID) [PMID 10767429]; CANX (DIP) [PMID 25170080]; CARM1 (BioGRID) [PMID 24981860]; CASK (IntAct/BioGRID) [PMID 32707033].
UTRN interacts with CAT (BioGRID) [PMID 31536960]; CAV1 (BioGRID) [PMID 34079125]; CAVIN1 (IntAct/BioGRID) [PMID 28514442, 33961781]; CCAR2 (BioGRID) [PMID 35831314]; CCDC8 (BioGRID) [PMID 24711643]; CCNF (BioGRID) [PMID 36114006]; CCT2 (BioGRID) [PMID 35271311]; CCT4 (BioGRID) [PMID 35271311]; CCT6A (BioGRID) [PMID 35271311]; CDC42 (BioGRID) [PMID 31871319]; CDH1 (BioGRID) [PMID 25468996]; CFAP69 (BioGRID) [PMID 33961781]; CFTR (IntAct) [PMID 36012204]; CPNE4 (IntAct/BioGRID) [PMID 28514442]; CPNE5 (IntAct/BioGRID) [PMID 28514442, 33961781]; CTNNA1 (BioGRID) [PMID 34079125]; CTNNAL1 (IntAct/BioGRID) [PMID 21115837, 35271311]; CTNNB1 (BioGRID) [PMID 34079125]; CUL3 (BioGRID) [PMID 35563538]; DAG1 (IntAct/BioGRID/HPRD) [PMID 10767429, 10769203, 11430802, 30914516, 35271311]; DCAF15 (BioGRID) [PMID 35831314]; DHX38 (BioGRID) [PMID 35831314]; DHX9 (BioGRID) [PMID 35271311]; DIABLO (BioGRID) [PMID 35831314]; DISC1 (IntAct/BioGRID) [PMID 17043677, 31413325].
UTRN interacts with DMD (IntAct/DIP/BioGRID/HPRD) [PMID 10767429, 11430802, 25170080, 28514442, 33961781]; DRP2 (HPRD) [PMID 10767429, 11430802]; DTNA (IntAct/BioGRID/HPRD) [PMID 9701558, 10767429, 24981860, 35271311]; DTNB (IntAct/BioGRID/HPRD) [PMID 10545507, 24981860, 33961781]; DUSP10 (BioGRID) [PMID 28675297]; DYRK1A (BioGRID) [PMID 30979931]; DYRK2 (IntAct) [PMID 32707033]; EGLN3 (IntAct/BioGRID) [PMID 26972000]; EIF4G3 (BioGRID) [PMID 35831314]; ENTREP3 (IntAct/BioGRID) [PMID 28514442]; EPB41L4A (BioGRID) [PMID 34079125]; ESR1 (IntAct/BioGRID) [PMID 31527615]; ESR2 (BioGRID) [PMID 29509190]; EZR (IntAct/BioGRID) [PMID 29568061, 34079125]; FAM167A (IntAct/BioGRID) [PMID 28514442, 33961781]; FBLN5 (BioGRID) [PMID 33961781]; FGD5 (BioGRID) [PMID 33762435]; FGFR1 (IntAct/BioGRID) [PMID 35384245]; FGFR3 (IntAct/BioGRID) [PMID 35384245]; FGFR4 (IntAct/BioGRID) [PMID 35384245]; FLNA (DIP) [PMID 25170080]; FLOT1 (BioGRID) [PMID 34079125]; GJA1 (BioGRID) [PMID 34079125]; GNA13 (BioGRID) [PMID 33961781]; GSK3A (BioGRID) [PMID 36779422].
UTRN interacts with GSK3B (BioGRID) [PMID 36779422]; H1-2 (IntAct/BioGRID) [PMID 30021884]; H2BC3 (BioGRID) [PMID 27248496]; H4C1 (BioGRID) [PMID 27248496]; H4C11 (BioGRID) [PMID 27248496]; H4C12 (BioGRID) [PMID 27248496]; H4C13 (BioGRID) [PMID 27248496]; H4C14 (BioGRID) [PMID 27248496]; H4C15 (BioGRID) [PMID 27248496]; H4C16 (BioGRID) [PMID 27248496]; H4C2 (BioGRID) [PMID 27248496]; H4C3 (BioGRID) [PMID 27248496]; H4C4 (BioGRID) [PMID 27248496]; H4C5 (BioGRID) [PMID 27248496]; H4C6 (BioGRID) [PMID 27248496]; H4C8 (BioGRID) [PMID 27248496]; H4C9 (BioGRID) [PMID 27248496]; HDAC1 (BioGRID) [PMID 34709266, 35831314]; HECTD1 (BioGRID) [PMID 33711283]; HMGN2 (IntAct/BioGRID) [PMID 30021884]; HNRNPL (BioGRID) [PMID 28611215]; HSPA8 (BioGRID) [PMID 32687490]; HSPD1 (IntAct/BioGRID) [PMID 30021884]; HSPH1 (BioGRID) [PMID 35831314]; IER2 (BioGRID) [PMID 26186194].
UTRN interacts with IFT70B (IntAct/BioGRID) [PMID 28514442]; IMMP1L (IntAct/BioGRID) [PMID 31617661]; INSYN1 (BioGRID) [PMID 33961781]; ITGB1BP1 (IntAct/BioGRID) [PMID 23414517]; KCNA4 (BioGRID) [PMID 33961781]; KCNJ2 (IntAct) [PMID 32541000]; KCNK3 (IntAct) [PMID 36012204]; KCTD10 (BioGRID) [PMID 31280863]; KDM1A (BioGRID) [PMID 34709266]; KIDINS220 (BioGRID) [PMID 35271311]; KIF11 (DIP) [PMID 25170080]; KIF20A (BioGRID) [PMID 31586073]; KRAS (BioGRID) [PMID 34079125]; L3HYPDH (IntAct/BioGRID) [PMID 26186194, 28514442, 33961781]; LATS2 (BioGRID) [PMID 24255178]; LCK (BioGRID) [PMID 34079125]; LIMA1 (BioGRID) [PMID 35831314]; LIN7B (BioGRID) [PMID 33961781]; LRCH3 (BioGRID) [PMID 29467281]; LRFN4 (IntAct) [PMID 22677168]; LURAP1 (BioGRID) [PMID 33961781]; LYN (BioGRID) [PMID 34079125]; MARCHF5 (HPRD) [PMID 16936636]; MARCKS (BioGRID) [PMID 34079125]; MARK1 (BioGRID) [PMID 35271311, 36736316].
UTRN interacts with MARK2 (IntAct/BioGRID) [PMID 19615732, 19945424, 35271311, 36736316]; MARK3 (BioGRID) [PMID 35271311, 36736316]; MCM2 (BioGRID) [PMID 25963833]; MCOLN2 (BioGRID) [PMID 33961781]; MED4 (IntAct/BioGRID) [PMID 25281560]; MKI67 (IntAct/BioGRID) [PMID 26949251]; MME (IntAct/BioGRID) [PMID 17342744]; MYC (BioGRID) [PMID 29467282]; NAA40 (BioGRID) [PMID 33916271]; NDE1 (BioGRID) [PMID 22028625]; NDEL1 (IntAct/BioGRID) [PMID 28514442, 33961781]; NEK7 (IntAct) [PMID 26496610]; NOS1 (BioGRID) [PMID 33961781]; NPM1 (BioGRID) [PMID 23402259]; NUDCD1 (IntAct) [PMID 29021621]; OBI1 (IntAct) [PMID 31413325]; OBSL1 (BioGRID) [PMID 24711643]; OCLN (BioGRID) [PMID 34079125]; P4HA1 (BioGRID) [PMID 33961781]; PARD3 (BioGRID) [PMID 34079125]; PCNT (IntAct) [PMID 35914814]; PDCL3 (BioGRID) [PMID 35271311]; PDK3 (IntAct/BioGRID) [PMID 26496610]; PDPK1 (BioGRID) [PMID 36736316]; PGM5 (BioGRID/HPRD) [PMID 7589238].
UTRN interacts with PHF19 (IntAct/BioGRID) [PMID 28514442]; PHF21A (BioGRID) [PMID 34709266]; PI4KB (IntAct/BioGRID) [PMID 26496610]; PIK3CG (IntAct/BioGRID) [PMID 20562859]; PIM1 (IntAct/BioGRID) [PMID 32707033]; PKHD1 (BioGRID) [PMID 34079125]; PLEKHA2 (BioGRID) [PMID 19786618, 33961781]; PLEKHA4 (BioGRID) [PMID 31091453]; PPIA (IntAct/DIP) [PMID 18838687]; PPP3CA (IntAct/DIP) [PMID 18838687]; PPP6C (BioGRID) [PMID 33961781]; PRMT9 (BioGRID) [PMID 35831314]; PSMA1 (BioGRID) [PMID 35831314]; PSMA3 (BioGRID) [PMID 35831314]; PTEN (BioGRID) [PMID 26561776]; PTPN12 (BIND/IntAct/BioGRID/HPRD) [PMID 15231748]; RAB35 (BioGRID) [PMID 34079125]; RAC1 (BioGRID) [PMID 31871319]; RAC2 (BioGRID) [PMID 31871319]; RAC3 (BioGRID) [PMID 31871319]; RAD18 (BioGRID) [PMID 27377895]; RARA (BioGRID) [PMID 23402259]; RBM8A (IntAct/BioGRID) [PMID 26496610]; RCOR1 (BioGRID) [PMID 34709266]; RDX (BioGRID) [PMID 34079125].
UTRN interacts with RHOA (BioGRID) [PMID 31871319]; RHOB (BioGRID) [PMID 31871319, 34079125]; RHOC (BioGRID) [PMID 31871319]; RHOD (BioGRID) [PMID 31871319]; RHOF (BioGRID) [PMID 31871319]; RHOJ (BioGRID) [PMID 31871319]; RHOQ (BioGRID) [PMID 31871319]; RHPN1 (IntAct/BioGRID) [PMID 28514442, 33961781]; RICTOR (BioGRID) [PMID 35973513]; RNF123 (BioGRID) [PMID 29676528]; RNF41 (BioGRID) [PMID 29560723]; RNF43 (BioGRID) [PMID 34702444]; RPS6KL1 (IntAct/BioGRID) [PMID 32707033]; RRP9 (BioGRID) [PMID 22939629]; S100P (BioGRID) [PMID 33961781]; SASH1 (BioGRID) [PMID 30480076]; SAV1 (IntAct/BioGRID) [PMID 24255178]; SCRIB (IntAct) [PMID 26617989]; SIRT7 (BioGRID) [PMID 22586326]; SNTA1 (IntAct/DIP/BioGRID/HPRD) [PMID 8576247, 18468998, 35271311]; SNTB1 (IntAct/DIP/BioGRID/HPRD) [PMID 7844150, 8576247, 24981860, 35271311]; SNTB2 (IntAct/BioGRID/HPRD) [PMID 7844150, 8576247, 12054535, 24981860, 33961781, 35271311]; SNTG1 (BioGRID) [PMID 33961781]; SNTG2 (IntAct/BioGRID) [PMID 28514442, 33961781]; SQSTM1 (BioGRID) [PMID 30581152].
UTRN interacts with ST13 (BioGRID) [PMID 35831314]; STX4 (BioGRID) [PMID 34079125]; STX6 (BioGRID) [PMID 34079125]; TAGAP (BioGRID) [PMID 33961781]; TERF1 (BioGRID) [PMID 20811636]; TERF2 (BioGRID) [PMID 20811636]; TES (BioGRID) [PMID 28378594]; THOC1 (BioGRID) [PMID 22939629]; THOC2 (BioGRID) [PMID 22939629]; THOC3 (BioGRID) [PMID 22939629]; THOC5 (BioGRID) [PMID 22939629]; THOC6 (BioGRID) [PMID 22939629]; TMEM17 (IntAct/BioGRID) [PMID 26638075]; TNS1 (IntAct/BioGRID) [PMID 27880917]; TNS2 (IntAct/BioGRID) [PMID 27432908, 27880917, 28330616, 28675297]; TNS3 (IntAct/BioGRID) [PMID 27880917]; TRIM67 (BioGRID) [PMID 36215168]; TTK (IntAct/BioGRID) [PMID 26496610]; UBE2D1 (BioGRID) [PMID 22939629]; UBE3A (BioGRID) [PMID 35831314]; UBE3C (BioGRID) [PMID 22939629]; USP21 (IntAct/BioGRID) [PMID 19615732]; USP7 (BioGRID) [PMID 25925205]; VHL (IntAct/BioGRID) [PMID 28514442, 33961781]; VIRMA (BioGRID) [PMID 29507755].
UTRN interacts with WASF2 (BioGRID) [PMID 35831314]; WDR5 (BioGRID) [PMID 33022573]; WDR6 (BioGRID) [PMID 35831314]; WDR76 (BioGRID) [PMID 27248496]; XPO4 (BioGRID) [PMID 22939629]; XPR1 (BioGRID) [PMID 35271311]; YWHAG (IntAct/BioGRID) [PMID 36931259]; YWHAH (BioGRID) [PMID 35831314]; ZC3H15 (BioGRID) [PMID 22939629]; ZFPL1 (BioGRID) [PMID 34079125]; ZGPAT (IntAct/BioGRID) [PMID 24981860]; ZRANB1 (BioGRID) [PMID 35944360]; ZUP1 (BioGRID) [PMID 29576527].
UTRN is in a complex with CAV1 (CORUM) [PMID 17127434]; DAG1 (IntAct/CORUM) [PMID 14681455, 17127434, 19899002, 29068540]; DTNA (IntAct) [PMID 14681455, 19899002, 29068540]; NOS3 (CORUM) [PMID 17127434]; SGCA (IntAct) [PMID 14681455, 19899002, 29068540]; SGCB (IntAct) [PMID 14681455, 19899002, 29068540]; SGCD (IntAct) [PMID 14681455, 19899002, 29068540]; SGCE (CORUM) [PMID 17127434]; SGCG (IntAct) [PMID 14681455, 19899002, 29068540]; SNTA1 (IntAct) [PMID 14681455, 19899002, 29068540]; SNTB1 (IntAct) [PMID 14681455, 19899002, 29068540]; SSPN (IntAct) [PMID 14681455, 19899002, 29068540].